Organism: Homo sapiens
Source: Harmonizome dataset HuGE Navigator Gene-Phenotype Associations
Set type: phenotype
Association: gene-phenotype associations by automated GWAS curation
Measurement: genetic association by text-mining

Genes (14):
AR, COMT, CYP17A1, CYP19A1, CYP1A1, EGFR, ERBB2, HSD17B1, MED12, PRL, PRLR, RASSF1, SRD5A2, VDR

Gene set: Fibroadenoma
A breast benign neoplasm comprised of fibrous and glandoular tissues located_in breast. (Human Disease Ontology, DOID_1618)
